# TUHR10TKB

Organism: Homo sapiens
Source: Enrichr library DepMap CRISPR GeneDependency CellLines 2023
Set type: genes whose CRISPR knockout reduces the fitness of a cancer cell line
Resource: https://depmap.org/

Genes (100):
- OR4K1 (olfactory receptor family 4 subfamily K member 1)
- RELA (RELA proto-oncogene, NF-kB subunit)
- GOLGA8N (golgin A8 family member N)
- SEPHS2 (selenophosphate synthetase 2)
- KRTAP10-9 (keratin associated protein 10-9)
- RNF31 (ring finger protein 31)
- DUXA (double homeobox A)
- AQP7 (aquaporin 7)
- AMY2A (amylase alpha 2A)
- NCOA5 (nuclear receptor coactivator 5)
- POLR3D (RNA polymerase III subunit D)
- DIRAS3 (DIRAS family GTPase 3)
- OR4C46 (olfactory receptor family 4 subfamily C member 46)
- DNAJA1 (DnaJ heat shock protein family (Hsp40) member A1)
- ATP7A (ATPase copper transporting alpha)
- SNAP29 (synaptosome associated protein 29)
- ELMO2 (engulfment and cell motility 2)
- COG4 (component of oligomeric golgi complex 4)
- CACYBP (calcyclin binding protein)
- SMS (spermine synthase)
- CHI3L2 (chitinase 3 like 2)
- FFAR2 (free fatty acid receptor 2)
- LST1 (leukocyte specific transcript 1)
- KALRN (kalirin RhoGEF kinase)
- PRRC2A (proline rich coiled-coil 2A)
- NFRKB (nuclear factor related to kappaB binding protein)
- OR4D9 (olfactory receptor family 4 subfamily D member 9)
- ILK (integrin linked kinase)
- SLC7A5 (solute carrier family 7 member 5)
- KRT31 (keratin 31)
- NUP58 (nucleoporin 58)
- SEPTIN14 (septin 14)
- WAC (WW domain containing adaptor with coiled-coil)
- UBE2H (ubiquitin conjugating enzyme E2 H)
- TOX4 (TOX high mobility group box family member 4)
- TACC3 (transforming acidic coiled-coil containing protein 3)
- CS (citrate synthase)
- ASNS (asparagine synthetase (glutamine-hydrolyzing))
- TRAPPC2L (trafficking protein particle complex subunit 2L)
- STAMBP (STAM binding protein)
- CLK2 (CDC like kinase 2)
- C1QTNF4 (C1q and TNF related 4)
- BRAP (BRCA1 associated protein)
- ICE2 (interactor of little elongation complex ELL subunit 2)
- FBXO7 (F-box protein 7)
- FERMT2 (FERM domain containing kindlin 2)
- TLN1 (talin 1)
- RABL2A (RAB, member of RAS oncogene family like 2A)
- RAB1A (RAB1A, member RAS oncogene family)
- GPAT2 (glycerol-3-phosphate acyltransferase 2, mitochondrial)
- CEACAM6 (CEA cell adhesion molecule 6)
- SHLD2 (shieldin complex subunit 2)
- HJV (hemojuvelin BMP co-receptor)
- KRTAP17-1 (keratin associated protein 17-1)
- WDR26 (WD repeat domain 26)
- ADRM1 (ADRM1 26S proteasome ubiquitin receptor)
- PNISR (PNN interacting serine and arginine rich protein)
- ZAP70 (zeta chain of T cell receptor associated protein kinase 70)
- RAB10 (RAB10, member RAS oncogene family)
- LUC7L2 (LUC7 like 2, pre-mRNA splicing factor)
- DDA1 (DET1 and DDB1 associated 1)
- CPAMD8 (C3 and PZP like alpha-2-macroglobulin domain containing 8)
- CCNB1IP1 (cyclin B1 interacting protein 1)
- IL12RB2 (interleukin 12 receptor subunit beta 2)
- MDM2 (MDM2 proto-oncogene)
- GGNBP2 (gametogenetin binding protein 2)
- RAB7A (RAB7A, member RAS oncogene family)
- NUP35 (nucleoporin 35)
- PPCS (phosphopantothenoylcysteine synthetase)
- OR10A4 (olfactory receptor family 10 subfamily A member 4)
- BAP1 (BRCA1 associated deubiquitinase 1)
- HNRNPA1L2 (heterogeneous nuclear ribonucleoprotein A1 like 2)
- ITGB5 (integrin subunit beta 5)
- TRPC7 (transient receptor potential cation channel subfamily C member 7)
- LRRC37A2 (leucine rich repeat containing 37 member A2)
- ZNFX1 (zinc finger NFX1-type containing 1)
- ITGAV (integrin subunit alpha V)
- SLC4A5 (solute carrier family 4 member 5)
- MYBPHL (myosin binding protein H like)
- ASTL (astacin like metalloendopeptidase)
- VCL (vinculin)
- ZC3H13 (zinc finger CCCH-type containing 13)
- RB1CC1 (RB1 inducible coiled-coil 1)
- COG2 (component of oligomeric golgi complex 2)
- UXS1 (UDP-glucuronate decarboxylase 1)
- HAPSTR1 (HUWE1 associated protein modifying stress responses)
- ACP7 (acid phosphatase 7, tartrate resistant (putative))
- SLC39A10 (solute carrier family 39 member 10)
- FADD (Fas associated via death domain)
- NRBF2 (nuclear receptor binding factor 2)
- CA5A (carbonic anhydrase 5A)
- EPOP (elongin BC and polycomb repressive complex 2 associated protein)
- RBM10 (RNA binding motif protein 10)
- MT1G (metallothionein 1G)
- UNC50 (unc-50 inner nuclear membrane RNA binding protein)
- ZNF638 (zinc finger protein 638)
- PTK2 (protein tyrosine kinase 2)
- TNS3 (tensin 3)
- SLC25A5 (solute carrier family 25 member 5)
- EPS8L3 (EPS8 signaling adaptor L3)
